Gene set: GOBP_NEGATIVE_REGULATION_OF_VASCULAR_PERMEABILITY
Species: Mus musculus
Database: MSigDB 2026.2.Mm, GO biological process
Description: negative regulation of vascular permeability
Exact source: GO:0043116

Members (22):
Abcc8, Adm, Adora2a, Akap12, Amot, Angpt1, Apoe, Arhgap35, Ceacam1, Cldn5, Ddah1, Fermt2, Gm45837, Ifnb1, Nos3, Nr3c1, Pde3a, Ptprj, Ramp2, Sh3gl2, Slit2, Vegfa
